Organism: Homo sapiens
Source: Enrichr library GO Biological Process 2026
Set type: genes annotated to a Gene Ontology biological process
Resource: http://www.geneontology.org/

Genes (9):
BLOC1S1, BLOC1S2, BORCS5, BORCS6, BORCS7, BORCS8, KCNK6, KXD1, SNAPIN

Gene list: Regulation of Lysosome Size (GO:0062196)
